Platelet Function Tests (part 1 of 3)
Homo sapiens, Enrichr library PhenGenI Association 2021

Set type: genes mapped to variants associated with a trait
Resource: https://www.ncbi.nlm.nih.gov/gap/phegeni

Genes (7438):
A1CF A2ML1 AACSP1 AADAC AADACL2 AADACL2-AS1 AADAT AAR2 AARD AASS ABAT ABCA1 ABCA12 ABCA13 ABCA7 ABCA8 ABCA9 ABCB10 ABCB11 ABCB4 ABCB5 ABCC1 ABCC10 ABCC13 ABCC3
ABCC4 ABCC6P1 ABCC9 ABCD4 ABCF2P1 ABCF2P2 ABCG1 ABCG2 ABHD12B ABHD15 ABHD17AP3 ABHD17C ABHD2 ABHD6 ABI1 ABI3BP ABITRAMP1 ABL1 ABLIM1 ABLIM2 ABO ABR ABRA ABT1 ABTB3
ACADM ACADSB ACAN ACAP2 ACBD6 ACER2 ACKR1 ACKR3 ACMSD ACO1 ACOXL ACSF2 ACSL3 ACSM2A ACSM2B ACTB ACTBL2 ACTBP14 ACTBP8 ACTC1 ACTG1P13 ACTG1P14 ACTG1P17 ACTG1P4 ACTL8
ACTMAP ACTN1 ACTN1-DT ACTN2 ACTR1A ACTR2 ACTR3B ACTR3P3 ACTR5 ACTR6P1 ACVR1 ACVR1C ADAM15 ADAM18 ADAM20P3 ADAM29 ADAM3A ADAM7 ADAMTS1 ADAMTS12 ADAMTS16 ADAMTS17 ADAMTS18 ADAMTS19 ADAMTS2
ADAMTS4 ADAMTS5 ADAMTS6 ADAMTS7P4 ADAMTS8 ADAMTS9 ADAMTS9-AS2 ADAMTSL1 ADAMTSL3 ADAR ADARB2 ADARB2-AS1 ADCY1 ADCY4 ADCY5 ADCY8 ADCY9 ADCYAP1 ADD2 ADGB ADGRA1 ADGRA1-AS1 ADGRA3 ADGRB1 ADGRB3
ADGRD1 ADGRE1 ADGRF2P ADGRF5 ADGRG1 ADGRG6 ADGRL2 ADGRL3 ADGRL4 ADGRV1 ADH5P2 ADH5P4 ADIPOQ ADIPOQ-AS1 ADORA2B ADORA3 ADPGK ADPRHL1 ADRA1A ADRA1B ADRA1D ADRA2A ADRB2 AFAP1 AFDN
AFF3 AFG1L AFG2A AFTPH AGAP1 AGAP3 AGBL1 AGBL1-AS1 AGBL4 AGGF1 AGMO AGPAT4 AGPAT4-IT1 AGPS AGT AHCTF1 AHCYP3 AHCYP5 AHI1 AHI1-DT AHNAK AHR AHRR AIF1 AIG1
AIM2 AIMP1P2 AIPL1 AJAP1 AK2P2 AK3 AK4P4 AK8 AKAP1 AKAP12 AKAP13 AKAP19 AKAP6 AKAP8P1 AKIRIN1 AKNAD1 AKR1B10P2 AKR1B1P5 AKR1B1P6 AKR1C3 AKR1C7P AKT2 ALCAM ALDH1A1 ALDH1A2
ALDH1B1 ALDH1L1-AS2 ALDH5A1 ALDH6A1 ALDH7A1 ALDOB ALG10 ALG10B ALG14 ALG1L3P ALG3P1 ALG5 ALK ALKAL2 ALMS1 ALOX12 ALOX12-AS1 ALOX15B ALOX5AP ALPK1 ALPK2 ALPK3 ALPL ALS2CL ALX3
ALX4 AMD1P1 AMFR AMIGO2 AMPH AMY2A AMY2B AMZ2 ANAPC16 ANAPC4 ANGPT1 ANGPT4 ANK1 ANK2 ANK3 ANKFN1 ANKRA2 ANKRD11 ANKRD12 ANKRD24 ANKRD26P4 ANKRD27 ANKRD30BP3 ANKRD33B ANKRD34A
ANKRD35 ANKRD46 ANKRD50 ANKRD6 ANKRD60 ANKRD61 ANKRD7 ANKS1A ANKS1B ANO1 ANO3 ANO5 ANO6 ANP32A ANTXR2 ANXA1 ANXA13 ANXA2P3 ANXA5 ANXA6 AOAH-IT1 AOPEP AOX1 AOX2P AP3M2
AP3S2 AP4B1 AP4B1-AS1 AP4E1 APAF1 APBA1 APBA2 APBB1 APBB1IP APBB2 APBB3 APC APCDD1L-DT API5 APIP APLNR APOE APOM APOOP5 APP APPL2 AQP1 AQP10 AQP9 ARAP2
ARB2A ARC ARF1P2 ARF4P4 ARF4P5 ARFGEF3 ARFIP1 ARG1 ARHGAP10 ARHGAP15 ARHGAP16P ARHGAP19-SLIT1 ARHGAP20 ARHGAP22 ARHGAP24 ARHGAP25 ARHGAP26 ARHGAP31 ARHGAP42 ARHGAP5-AS1 ARHGEF10L ARHGEF11 ARHGEF17 ARHGEF28 ARHGEF3
ARHGEF38 ARHGEF4 ARHGEF40 ARHGEF7 ARID1B ARIH2P1 ARK2C ARK2N ARL15 ARL2BPP1 ARL2BPP5 ARL2BPP6 ARL2BPP7 ARL2BPP8 ARL4C ARL5AP4 ARL6 ARL6IP1P3 ARMC10P1 ARMC3 ARMC9 ARMH4 ARMS2 ARNT ARNT2
ARPC3P5 ARPIN-AP3S2 ARRDC2 ARRDC4 ARRDC5 ARSG ARSI ARSJ ASAH1 ASAP1-IT1 ASB13 ASB17 ASB4 ASB5 ASB6 ASCL4 ASGR2 ASIC1 ASIC2 ASIC4 ASL ASNSP1 ASNSP3 ASPM ASS1P10
ASS1P11 ASS1P12 ASS1P13 ASS1P8 ASTN1 ASTN2 ASXL3 ATAD1 ATAD2B ATF1P1 ATF3 ATF6 ATF6B ATF7IP2 ATG10 ATG12P1 ATG2A ATG2B ATG3P1 ATG4C ATG5 ATIC ATOH1 ATOH8 ATOSA
ATP10A ATP10B ATP11B ATP12A ATP13A4 ATP1A1 ATP1A4 ATP1B1 ATP1B3 ATP2A3 ATP2B2 ATP2B4 ATP2C2 ATP5F1AP2 ATP5F1AP4 ATP5F1CP1 ATP5MC1P3 ATP5MC1P5 ATP5MC2P2 ATP5MC2P3 ATP5MFP3 ATP5MGP3 ATP5MGP4 ATP5MGP5 ATP5PBP4
ATP5PBP6 ATP5PBP7 ATP6V0A1 ATP6V0A2 ATP6V0A4 ATP6V0C ATP6V1B1 ATP6V1C2 ATP6V1E1P2 ATP6V1E2 ATP6V1F ATP6V1G1P4 ATP6V1G1P7 ATP6V1G2-DDX39B ATP6V1G3 ATP6V1H ATP8B1 ATP8B5P ATP9A ATPSCKMT ATRN ATRNL1 ATXN1 ATXN10 ATXN2L
ATXN7L1 ATXN7L3B ATXN8OS AUH AUP1 AURKAP1 AURKBP1 AUTS2 AVL9 AVPI1 AXIN2 AZIN1 B2M B3GALT1 B3GALT2 B3GALT5 B3GAT1-DT B3GAT2 B3GLCT B3GNT2 B4GALNT3 B4GALNT4 B4GALT3 B4GALT4 BAALC
BACH1 BAG6 BAIAP2L1 BAIAP2L2 BAMBI BANCR BANF2 BANP BARHL2 BASP1 BASP1-AS1 BASP1P1 BATF2 BATF3 BAZ1A BAZ2B BBOF1 BBOX1 BBS1 BBS10 BBS2 BCAS2P3 BCAT1 BCHE BCL11A
BCL11B BCL2 BCL2A1 BCL2L11 BCL2L14 BCL6 BCL9 BCR BCRP1 BDH2P1 BDKRB1 BDKRB2 BDNF-AS BDP1P BEAN1 BECN2 BEGAIN BEND4 BEND5 BEND7 BEST3 BET1 BFSP2 BFSP2-AS1 BHMT
BHMT2 BICD1 BIN1 BIN2 BIN2P2 BIRC3 BIRC6 BLACE BLCAP BLK BLOC1S3 BLOC1S4 BMAL1 BMAL2-AS1 BMP10 BMP2 BMP5 BMP7 BMPER BMPR1A BMPR1B BMS1P20 BNC2 BNIP1 BNIP3
BNIP3P1 BNIP3P3 BOC BOD1 BOLA1 BPI BPIFB6 BPIFC BPNT2 BPTF BRCA2 BRD2 BRD3 BRD7P1 BRD7P6 BRF1 BRI3 BRINP1 BRINP2 BRINP3 BRIP1 BRMS1L BSND BST1 BTBD3
BTBD7P2 BTBD9 BTF3L4 BTF3L4P3 BTF3P11 BTF3P14 BTF3P7 BTG2-DT BTG4 BTN1A1 BTN2A1 BTN2A3P BTN3A2 BTN3A3 BTNL2 BTRC BUD13 BZW1P1 BZW1P2 C10orf143 C10orf71-AS1 C10orf90 C11orf21 C11orf68 C12orf75
C14orf180 C16orf78 C16orf82 C18orf63 C19orf44 C19orf81 C1D C1orf21 C1orf53 C1QBPP1 C1QL2 C1QL3 C1QTNF3 C1QTNF3-AMACR C1RL-AS1 C20orf181 C21orf91-OT1 C3AR1 C3orf38 C3orf70 C4BPA C4orf50 C4orf54 C5orf15 C5orf46
C5orf47 C6 C6orf118 C6orf120 C6orf132 C6orf58 C8orf34 C8orf48 C9 C9orf152 C9orf153 C9orf40 C9orf50 C9orf85 CA1 CA10 CA12 CA13 CA4 CAAP1 CAB39 CABCOCO1 CABLES1 CACHD1 CACNA1B
CACNA1C CACNA1D CACNA1E CACNA1S CACNA2D1 CACNA2D3 CACNA2D4 CACNB2 CACNG2 CACNG3 CACNG4 CACNG5 CACUL1 CACYBPP2 CADM1 CADM2 CADM4 CADPS CADPS2 CAGE1 CALB2 CALCOCO1 CALCRL CALD1 CALM2P1
CALM2P4 CAMK1D CAMK1G CAMK2A CAMK2D CAMK2N1 CAMKMT CAMSAP1 CAMTA1 CAP1 CAP2 CAPN10 CAPN10-DT CAPN13 CAPN3 CAPN5 CAPN8 CAPNS2 CAPS2 CAPZA1 CAPZA2 CAPZA3 CARD11 CARM1 CARMIL1
CARS1 CARTPT CASC11 CASC15 CASC16 CASC17 CASC18 CASC2 CASC20 CASC8 CASD1 CASP10 CASP12 CASP3P1 CAST CAV2 CAVIN1 CAVIN2 CBLB CBLN1 CBLN2 CBLN4 CBX3P2 CBX3P6 CCDC102B
CCDC116 CCDC13 CCDC13-AS1 CCDC138 CCDC141 CCDC146 CCDC150 CCDC158 CCDC162P CCDC170 CCDC172 CCDC174 CCDC179 CCDC181 CCDC182 CCDC185 CCDC190 CCDC192 CCDC25 CCDC27 CCDC3 CCDC33 CCDC38 CCDC54 CCDC59
CCDC6 CCDC60 CCDC66 CCDC71L CCDC80 CCDC81 CCDC88C CCDC91 CCL1 CCL2 CCL22 CCL24 CCL26 CCN6 CCND1 CCND2 CCNG1 CCNQP1 CCNY CCNYL1 CCNYL2 CCPG1 CCR6 CCSER1 CCT3
CCT3P1 CCT5-2P CCT6B CCT7P2 CD101 CD109 CD163L1 CD180 CD1E CD200R1L CD226 CD24 CD244 CD247 CD2AP CD300A CD300C CD300LB CD320 CD34 CD38 CD40 CD44 CD47 CD48
CD5 CD82 CD84 CD86 CD8B2 CD96 CDC123 CDC14BL CDC14C CDC16 CDC20P1 CDC25C CDC26P1 CDC37L1 CDC37L1-DT CDC42BPA CDC42EP3 CDC42P5 CDC42P6 CDC42SE2 CDC73 CDCA2 CDCA4P1 CDCA7 CDCA7L
CDCP1 CDH10 CDH11 CDH12 CDH13 CDH17 CDH19 CDH2 CDH20 CDH22 CDH23 CDH24 CDH3 CDH4 CDH5 CDH6 CDH7 CDH8 CDH9 CDHR2 CDK1 CDK13 CDK14 CDK15 CDK19
CDK4P1 CDK5P1 CDK7P1 CDKAL1 CDKL1 CDKN3 CDRT15P1 CDS1 CDV3 CDYL CDYL2 CEACAM22P CEACAM4 CEACAM5 CEACAMP6 CEACAMP8 CEACAMP9 CEBPB CEBPB-AS1 CECR2 CECR3 CELA3B CELF2 CELF2-AS1 CELF2-AS2
CELF4 CELSR1 CEMIP CEMIP2 CEND1P1 CENPC CENPE CENPQ CEP112 CEP120 CEP128 CEP135 CEP152 CEP162 CEP170P1 CEP192 CEP295 CEP43 CEP55 CEP68 CEP83-DT CEP85L CEP89 CEP97 CEPT1
CERK CERS4 CERS6 CES5A CETP CFAP144 CFAP20 CFAP20DC-AS1 CFAP210 CFAP251 CFAP36 CFAP418-AS1 CFAP43 CFAP45 CFAP46 CFAP53P1 CFAP54 CFAP58 CFAP73 CFAP77 CFAP97D1 CFDP1 CFHR5 CFI CFL1P1
CFLAR CGB8 CGGBP1 CGNL1 CH25H CHCHD2P7 CHCHD2P9 CHCHD3 CHCHD3P2 CHCHD4P2 CHD2 CHD7 CHD9 CHERP CHGA CHIT1 CHL1 CHLSN CHML CHN2 CHODL CHORDC2P CHP2 CHRAC1 CHRM1
CHRM2 CHRM3 CHRNA7 CHRNB1 CHST1 CHST11 CHST15 CHST2 CHST8 CHSY1 CHUK CIBAR1-DT CIBAR1P1 CIBAR1P2 CIBAR2 CIC CICP17 CIMAP1C CIMIP1 CINP CIR1P1 CIR1P2 CIROZ CISD2 CITED2
CITED4 CKAP2L CKAP5 CKBP1 CKS1BP1 CKS1BP2 CLCA1 CLCA3P CLDN10 CLDN12 CLDN18 CLDN20 CLDN23 CLEC12A CLEC14A CLEC19A CLEC1B CLHC1 CLIC1P1 CLIC4P1 CLIC5 CLIP1 CLIP1-AS1 CLIP2 CLK3P1
CLLU1-AS1 CLMN CLMP CLNK CLPTM1 CLRN1 CLSTN1 CLSTN2 CLSTN2-AS1 CLTA CLTC CLXN CLYBL CMBL CMIP CMKLR1 CMSS1 CMTM4 CMTM8 CMYA5 CNBD1 CNDP1 CNEP1R1 CNGA3 CNGB1
CNGB3 CNIH2 CNIH3 CNKSR3 CNN2P6 CNNM1 CNOT4 CNPY1 CNR2 CNST CNTN1 CNTN4 CNTN5 CNTN6 CNTNAP2 CNTNAP4 CNTNAP5 COBL COG2 COG5 COG6 COL11A1 COL12A1 COL13A1 COL14A1
COL15A1 COL1A2 COL21A1 COL22A1 COL23A1 COL24A1 COL25A1 COL26A1 COL27A1 COL4A3 COL5A1 COL6A3 COL6A4P2 COL6A5 COL6A6 COL8A1 COL9A2 COLEC10 COLGALT2 COMMD1 COMMD5 COMTD1 COP1 COPE COPRS
COPS5P1 COPS8 COPZ1 COQ8A COQ8B CORIN CORO2A COTL1 COX17P1 COX20 COX5BP1 COX6A1P1 COX6A1P2 COX6A1P3 COX6B1P4 COX6B1P7 COX6C COX6CP1 COX6CP3 COX6CP5 COX6CP6 COX7A1 COX7A2L COX7A2P2 COX7BP1
COXFA4 COXFA4P2 CP CPA4 CPA5 CPAMD8 CPEB2-DT CPEB3 CPEB4 CPED1 CPLANE1 CPLX2 CPM CPNE4 CPNE5 CPNE8 CPO CPOX CPPED1 CPS1-IT1 CPSF6 CPT1A CPXM2 CRACD CRACR2A
CRADD CRB1 CRBN CREB3L1 CREB3L2 CREB3L3 CREBRF CREG2 CREM CRHBP CRHR1 CRHR2 CRIM1 CRIP1 CRIP1P4 CRIP2 CRIPAK CRISPLD1 CRNDE CRNN CROCC CRPP1 CRPPA CRPPA-AS1 CRY1
CRYBG3 CRYGA CRYGD CRYGEP CRYL1 CRYZ CS CSF1 CSF1R CSF3 CSF3R CSGALNACT1 CSMD1 CSMD2 CSMD3 CSN1S2AP CSN2 CSNK1A1 CSNK1G2 CSNK2B CST1 CST7 CSTF1 CTAGE11P CTAGE12P
CTAGE14P CTAGE16P CTAGE9 CTB-30L5.1 CTBP2 CTBP2P2 CTBP2P5 CTC-338M12.4 CTCFL CTH CTHRC1 CTIF CTNNA1P1 CTNNA2 CTNNA3 CTNNBIP1 CTNND2 CTPS1 CTSK CTSS CTTNBP2 CTTNBP2NL CTU1 CTXN3 CUBN
CUBNP1 CUEDC1 CUL1 CUL5 CUL9 CUX1 CUX2P1 CWC22 CWC25 CWF19L1 CWF19L2 CX3CL1 CXCL14 CXCR2 CYB5A CYB5AP5 CYCSP14 CYCSP17 CYCSP19 CYCSP2 CYCSP27 CYCSP39 CYCSP42 CYCSP52 CYCSP53
CYCSP6 CYFIP2 CYGB CYLC2 CYP17A1 CYP17A1-AS1 CYP19A1 CYP1B1 CYP1B1-AS1 CYP1D1P CYP2C115P CYP2C18 CYP2C59P CYP2C8 CYP2C9 CYP39A1 CYP3A5 CYP46A4P CYP4F11 CYP4F2 CYP4X1 CYP51A1P1 CYP7B1 CYP8B1 CYRIA
CYRIB CYS1 CYTH3 CYTIP CYYR1 CYYR1-AS1 D21S2088E DAAM1 DAB1 DAB2 DACT1 DAD1 DAOA-AS1 DAPK1 DAPP1 DBF4P2 DBH DBX1 DBX2 DCAF13P1 DCAF13P3 DCAF4L1 DCBLD1 DCBLD2 DCC
DCD DCDC1 DCDC2C DCHS2 DCLK1 DCLK2 DCLK3 DCN DCT DCTD DCTN6 DCUN1D1 DDAH1 DDB2 DDHD1 DDI1 DDIAS DDIT4 DDO DDR2 DDX1 DDX10 DDX12P DDX18P6 DDX39AP1
DDX39B DDX3P3 DDX6P2 DEFA10P DEFA9P DELEC1 DENND1A DENND2B DENND4A DENND5B DEPDC1P1 DEPDC1P2 DEPDC4 DEPTOR DESI2 DEUP1 DGKB DGKG DGKH DGKI DHCR7 DHRS2 DHRS3 DIAPH3-AS2 DICER1
DIMT1 DIO2 DIO2-AS1 DIO3OS DIPK2A DIRAS1 DIRC3 DISC1 DISC2 DIXDC1 DKK1 DKK3 DLC1 DLEU1 DLEU7 DLEU7-AS1 DLG2 DLGAP1 DLGAP1-AS5 DLGAP2 DLGAP4 DLSTP1 DLX4 DLX6-AS1 DMAC1
DMGDH DMKN DMP1 DMTN DMXL1 DMXL2 DNA2 DNAAF10 DNAAF4-CCPG1 DNAAF8 DNAH10 DNAH11 DNAH12 DNAH17 DNAH2 DNAH5 DNAH8 DNAH9 DNAI2 DNAJA1P1 DNAJA1P4 DNAJA1P5 DNAJA2 DNAJB1 DNAJB12
DNAJB14 DNAJB8 DNAJC1 DNAJC15 DNAJC17 DNAJC19P5 DNAJC19P9 DNAJC25-GNG10 DNAJC2P1 DNAJC6 DNAL4 DNASE1 DNER DNM1L DNM1P46 DNM2 DNM3 DNMBP DNMT3A DNMT3AP1 DNMT3L DNPEP DNTTIP2 DOC2A DOCK1
DOCK10 DOCK11P1 DOCK2 DOCK3 DOCK4 DOCK5 DOCK6 DOCK8 DOCK9 DOK5 DOK6 DPH6-DT DPH7 DPP10 DPP3 DPP6 DPPA2P3 DPT DPY19L1 DPY19L2P1 DPYD DPYD-AS1 DQX1 DRAXIN DRC7
DRC8 DRD1 DRD3 DRG1 DRG2 DRICH1 DROSHA DSC1 DSCAM DSCAM-IT1 DSCAML1 DSCC1 DSCR4 DSE DSEL DSG1 DSG3 DSP DST DSTNP5 DTD1 DTHD1 DTNB DTNBP1 DUBR
DUSP10 DUSP12 DUSP13B DUSP14 DUSP23 DUSP29 DUSP4 DUSP6 DUT DUTP1 DUXAP2 DUXAP4 DUXAP6 DYDC1 DYDC2 DYNAP DYNC1I1 DYNC1LI1 DYNLL1P3 DYNLL1P7 DYNLRB1 DYNLRB2 DYRK1A DYRK2 DYSF
E2F3 E2F7 EAF2 EBF1 EBF2 EBF3 EBLN2 ECI2 ECM1P1 ECT2 EDARADD EDEM1 EDEM3 EDIL3 EDN1 EDNRA EEF1A1P12 EEF1A1P14 EEF1A1P2 EEF1A1P20 EEF1A1P21 EEF1A1P22 EEF1A1P25 EEF1A1P27 EEF1A1P28
EEF1A1P35 EEF1A1P38 EEF1A1P42 EEF1A1P6 EEF1B2P2 EEF1GP1 EEF1GP2 EEFSEC EEIG1 EEIG2 EEPD1 EFCAB11 EFEMP1 EFHB EFHD1 EFL1 EFNA5 EFR3A EGF EGFEM1P EGFLAM EGFR EGLN3 EGLN3P1 EGR2
EHBP1 EHD4 EHD4-AS1 EHF EHMT1 EHMT2 EI24P1 EI24P5 EID2 EID2B EID3 EIF1 EIF1P2 EIF2AK1 EIF2AP4 EIF2S2P7 EIF3E EIF3IP1 EIF3KP2 EIF3LP1 EIF4A1P13 EIF4A1P3 EIF4BP1 EIF4BP4 EIF4E2
EIF4EBP2P1 EIF4ENIF1 EIF4EP1 EIF4HP1 EIF5 EIF5AP4 ELAC2 ELAPOR1 ELAVL2 ELAVL4 ELF2 ELF2P2 ELF3 ELF5 ELFN1-AS1 ELK1P1 ELK3 ELL2 ELL2P2 ELMO1 ELMO2 ELMOD1 ELOA ELOA-AS1 ELOB
ELOBP3 ELOC ELOCP18 ELOCP20 ELOCP3 ELOVL6 ELP1 ELP3 EMB EMC2 EMC8 EMC9 EME1 EML1 EML4 EML6 EMP1 EMP2 EN1 EN2 ENAH ENC1 ENDOD1 ENGASE ENKUR
ENOX1 ENPP1 ENPP3 ENPP6 ENSAP1 ENSAP2 ENTPD6 ENTREP2 EPB41L2 EPB41L3 EPB41L4A EPB41L4B EPCAM EPDR1 EPG5 EPHA2 EPHA3 EPHA4 EPHA6 EPHA7 EPHA8 EPHB1 EPHB3 EPHX1 EPOR
EPS15 EPS15P1 EPSTI1 EPX ERBB4 ERBIN ERC1 ERC2 ERCC4 ERCC6L2-AS1 ERF ERG ERGIC1 ERO1B ERRFI1 ERVV-1 ESPL1 ESPNL ESR1 ESRP1 ESRRB ESRRG ESYT2 ESYT3 ETAA1
ETF1 ETF1P2 ETHE1 ETS1 ETV1 ETV3 ETV3L ETV4 ETV6 EVI5 EVL EVX1 EVX2 EXD1 EXD3 EXO1 EXO5 EXOC1 EXOC2 EXOC3L2 EXOC4 EXOC5P1 EXOC6 EXOSC3P1 EXT1
EXT2 EXTL2P1 EXTL3-AS1 EYA1 EYS EZH2 EZH2P1 F11-AS1 F11R F13A1 F13B F2R F2RL1 F2RL2 F3 F5 F7 FA2H FABP1 FABP3 FABP5P10 FADD FADS2B FAF1 FAH
FAIM FAM107A FAM107B FAM110B FAM124A FAM131C FAM133B FAM133CP FAM135B FAM138B FAM13A FAM13B FAM13C FAM149A FAM149B1P1 FAM167A FAM169BP FAM170A FAM171A1 FAM174A FAM174B FAM180A FAM181A-AS1 FAM184B FAM187B
FAM194C FAM204A FAM204BP FAM209B FAM20A FAM216B FAM234A FAM234B FAM241B FAM25A FAM32DP FAM32EP FAM3B FAM3D FAM43B FAM47E FAM47E-STBD1 FAM53A FAM53B FAM53C FAM81A FAM8A6P FANCM FAR2 FARS2
FARSB FASTKD1 FAT1 FAT1P1 FAT4 FAUP1 FAXC FBLN5 FBN1 FBN2 FBN3 FBP1 FBXL17 FBXL21P FBXL4 FBXL7 FBXO11 FBXO15 FBXO17 FBXO3 FBXO31 FBXO32 FBXO33 FBXO36 FBXO42
FBXO48 FBXO8 FBXW11 FBXW12 FBXW7 FCER1A FCF1P3 FCHO1 FCHSD2 FCN1 FCRL1 FCRL2 FCRL5 FCRL6 FCRL6P1 FCRLA FCRLB FDPSP1 FDPSP6 FDPSP7 FDPSP8 FDX1 FEM1AP3 FER FER1L4
FER1L6 FER1L6-AS2 FERD3L FERMT1 FEZ2 FFAR4 FGD2 FGD5 FGF1 FGF10 FGF12 FGF14 FGF17 FGF18 FGF2 FGF20 FGF3 FGF5 FGF7P1 FGF9 FGFR1OP2P1 FGFR3 FGFR3P2 FGFR3P4 FGFRL1
FGG FGGY FHDC1 FHIT FHL2 FHL3 FHOD3 FIBCD1 FIBIN FICD FIGLA FIGN FIGNL2 FKBP1AP4 FKBP1C FKBP4P1 FKBP9 FLCN FLI1 FLJ13224 FLJ16171 FLJ20712 FLJ30679 FLJ31662 FLJ33534
FLJ33581 FLJ36777 FLJ40288 FLJ42102 FLJ45079 FLJ45513 FLRT1 FLRT2 FLT1 FLT3 FLVCR1 FMN1 FMN2 FMNL1 FMNL2 FMO1 FMO2 FMO3 FMO6P FMO7P FMO8P FN1 FNDC1 FNDC11 FNDC3A
FNDC3B FNDC7 FOCAD FOLR1 FOSL1 FOXA1 FOXB2 FOXC1 FOXC2 FOXD4L1 FOXE1 FOXJ2 FOXK1 FOXL1 FOXL2 FOXN1 FOXN2 FOXN3 FOXN3-AS2 FOXN4 FOXO1 FOXO3 FOXP1 FOXP4 FOXQ1
FPGT-TNNI3K FRA10AC1 FRAS1 FREM1 FREM2 FREM3 FRG1 FRK FRMD3 FRMD4A FRMD4B FRMD6 FRMD6-AS2 FRMPD1 FRMPD2 FRY FRZB FSAF1 FSCB FSCN1 FSD2 FSHB FSHR FSIP1 FSTL1
FSTL4 FSTL5 FTH1P10 FTH1P13 FTH1P2 FTH1P21 FTH1P23 FTH1P24 FTH1P7 FTLP17 FTLP18 FTLP19 FTLP7 FTMT FTO FTO-IT1 FUCA1P1 FUCA2 FUNDC2P1 FUNDC2P2 FUS FUT2 FUT9 FXYD2 FXYD4
FXYD5 FXYD6-FXYD2 FXYD7 FYN FZD1 FZD4 FZD5 FZD6 FZD7 G3BP1 GAB1 GAB4 GABARAPL1 GABBR2 GABPA GABRA2 GABRA4 GABRA5 GABRA6 GABRB1 GABRB2 GABRB3 GABRG1 GABRG3 GABRR1
GABRR3 GAD2 GADD45B GADD45G GALC GALNT13 GALNT14 GALNT15 GALNT16 GALNT17 GALNT18 GALNT2 GALNTL5 GALNTL6 GAN GAP43 GAPDHP21 GAPDHP24 GAPDHP25 GAPDHP33 GAPDHP50 GAPDHP53 GAPDHP56 GAPDHP57 GAPDHP68
GAPDHP71 GAPVD1 GAREM1 GAREM2 GARIN1B GARIN3P1 GARIN4 GART GAS1 GAS2L3 GAS7 GASK1B GATA3-AS1 GATA4 GATA5 GATB GATD1 GBA3 GBE1 GCATP1 GCC1 GCFC2 GCH1 GCNT1 GCNT1P2
GCNT2 GCSAML GDAP2 GDE1 GDF10 GDF3 GDF7 GDF9 GDI2P2 GEMIN8P1 GEMIN8P2 GEN1 GFM1 GFOD1 GFRA1 GFRA2 GFRAL GGCX GGT5 GGTA2P GHR GHRHR GIGYF2 GIMAP7 GIMD1
GINS3 GJA5 GJA8 GJB6 GJC3 GJD2 GK2 GKN3P GLDC GLDN GLI2 GLI3 GLIS1 GLIS3 GLIS3-AS1 GLP1R GLRA1 GLRA3 GLRB GLRX3 GLRX3P1 GLRX5 GLS GLT1D1 GLT8D2
GLUD1 GLULP5 GLYAT GM2AP1 GM2AP2 GMDS GMEB2 GMIP GNA11 GNA14 GNA15 GNAI3 GNAO1 GNB3 GNB4 GNB5 GNE GNG10 GNG12-AS1 GNG2 GNG5P1 GNG5P5 GNPATP GOLGA5 GOLIM4
GOLM1 GOLPH3 GOLT1B GORAB GOSR1 GOT1 GOT2 GOT2P1 GP1BA GP5 GPA33 GPAM GPANK1 GPAT3 GPAT4 GPATCH1 GPATCH11P1 GPATCH2 GPATCH2L GPATCH8 GPC1 GPC5 GPC5-AS1 GPC6 GPC6-AS1
GPCPD1 GPD1L GPD2 GPER1 GPHN GPM6A GPR12 GPR141 GPR142 GPR151 GPR155 GPR158 GPR160 GPR26 GPR37 GPR37L1 GPR39 GPR45 GPR63 GPR83 GPR85 GPRC5C GPRIN3 GPT2 GPX5
GPX6 GRAMD1B GRAMD1C GRAMD2B GRB10 GREB1 GRHL2 GRHPR GRIA1 GRIA2 GRIA4 GRID1 GRID1-AS1 GRID2 GRIK1 GRIK1-AS1 GRIK2 GRIK3 GRIK4 GRIK5 GRIN2A GRIN2B GRIP1 GRIP2 GRK5
GRM3 GRM4 GRM5 GRM7 GRM8 GRPEL2P1 GRXCR1 GSAP GSDMC GSDME GSE1 GSG1 GSG1L GSTA4 GSTCD GSTM5P1 GSTP1 GSTZ1 GTF2F2P1 GTF3A GTF3AP5 GTF3AP6 GTSCR1 GTSF1L GUCY1A2
GUCY1B2 GUCY2EP GUSB GXYLT1 GYG1P2 GYPC H1-1 H1-8 H2BC9 H3C8 HABP2 HACD1 HACE1 HACL1 HAL HAO2 HAS2 HAS2-AS1 HAUS4P1 HAUS6P1 HAUS8P1 HAX1 HBB HCAR2 HCG20
HCG26 HCG26P3 HCG26P4 HCG27 HCG4 HCG4P11 HCG4P8 HCGVIII-2 HCN1 HDAC4 HDAC9 HDDC2 HDGFL1 HEATR3 HEATR4 HEATR5A HECW1 HECW2 HELLS HELT HELZ2 HEPHL1 HERC2 HERC6 HERPUD1
HERPUD2 HES1 HEXB HEXIM2 HEY2 HFM1 HGC6.3 HGF HHEX HHIP HIGD1AP10 HIGD1AP18 HIGD1AP2 HIGD1AP3 HINT2P1 HIVEP1 HIVEP2 HK3 HLA-C HLA-DOA HLA-DOB HLA-DPA3 HLA-DPB2 HLA-DQA1 HLA-DQA2
HLA-DQB1 HLA-DQB2 HLA-DRA HLA-DRB1 HLA-DRB9 HLA-G HLA-Z HLF HLFP1 HLTF HLX HLX-AS1 HMCN1 HMCN2 HMGA1P6 HMGA1P7 HMGB1P13 HMGB1P17 HMGB1P18 HMGB1P22 HMGB1P23 HMGB1P26 HMGB1P28 HMGB1P29 HMGB1P46
HMGB1P5 HMGB3P15 HMGB3P19 HMGB3P23 HMGB3P25 HMGB3P3 HMGN1P11 HMGN1P15 HMGN1P19 HMGN1P23 HMGN1P31 HMGN2 HMGN2P13 HMGN2P22 HMGN2P30 HMGN2P33 HMGN2P37 HMGN2P39 HMGN2P6 HMGN2P8 HMGN4 HMGXB3 HMHB1 HMMR HMMR-AS1
HMOX1 HNF1A HNF1B HNF4A HNF4G HNF4GP1 HNMT HNRNPA1L3 HNRNPA1P11 HNRNPA1P13 HNRNPA1P20 HNRNPA1P24 HNRNPA1P31 HNRNPA1P38 HNRNPA1P4 HNRNPA1P41 HNRNPA1P46 HNRNPA1P47 HNRNPA1P57 HNRNPA1P58 HNRNPA1P60 HNRNPA1P66 HNRNPA1P67 HNRNPA1P7 HNRNPA1P71
HNRNPA3 HNRNPA3P1 HNRNPA3P14 HNRNPA3P5 HNRNPA3P8 HNRNPCP7 HNRNPCP8 HNRNPKP1 HNRNPKP3 HNRNPRP2 HNRNPRP3 HNRNPU HNRNPUP1 HOMER2 HOTTIP HOXA1 HOXB-AS3 HOXB1 HOXB6 HP1BP3 HPCAL1 HPCAL4 HPGD HPRT1P2 HPS1
HPS3 HPS5 HPSE2 HPVC1 HRH1 HRH2 HRH4 HS1BP3 HS1BP3-IT1 HS3ST2 HS3ST3A1 HS3ST3B1 HS3ST4 HS6ST3 HSBP1P2 HSD11B1 HSD17B12 HSD17B2 HSD17B4 HSD17B6 HSD17B7P2 HSD3BP4 HSD52 HSP90AA4P HSP90AA6P
HSP90AB2P HSP90AB3P HSP90AB5P HSP90AB7P HSP90B3P HSPA1L HSPA5 HSPA8P10 HSPA8P11 HSPA8P12 HSPA8P2 HSPA8P5 HSPA8P8 HSPA8P9 HSPA9 HSPA9P1 HSPA9P2 HSPB1 HSPB1P1 HSPB3 HSPB8 HSPD1P19 HSPD1P22 HSPD1P5 HSPD1P6
HSPD1P8 HSPE1P1 HSPE1P10 HSPE1P12 HSPE1P16 HSPE1P20 HTN1 HTN3 HTR1A HTR1B HTR1E HTR1F HTR2A-AS1 HTR3A HTR4 HTR5A HTR6 HTR7 HTRA1 HTRA2 HTT HULC HUNK HUS1B HYLS1
IBA57 IBTKP1 ICA1 ICE1 ICE2P2 ICOS ID2 ID3 ID4 IDE IDNK IDO2 IDUA IFI16 IFITM3 IFITM8P IFITM9P IFNA22P IFNA5 IFNA6 IGBP1P5 IGF1 IGF1R IGF2BP2 IGF2R
IGKV1OR22-1 IGLL1 IGSF11 IGSF21 IGSF23 IKBIP IKZF5 IL12A IL12A-AS1 IL15 IL17A IL17F IL17RD IL1A IL1B IL1R1 IL1RAP IL23R IL2RA IL2RB IL36R IL37 IL4R IL5RA IL6
IL6R IL6RP1 IL9 ILDR2 ILF2P2 ILRUN IMMP2L IMP3P1 IMPA2 IMPDH1P11 IMPDH1P7 IMPDH1P8 IMPG1 INCENP INF2 ING2 ING3 INHBA INHBA-AS1 INHCAP INMT INO80 INO80B INPP4B INSC
INSIG1 INSIG2 INSL4 INSRR INSYN1 INSYN2B INTS10 INTS12 INTS13 INTS4 INTS4P1 INTU IPCEF1 IPMK IPO11 IPO4 IPO5 IQCJ-SCHIP1 IQGAP2 IQSEC1 IRAG1 IRAG1-AS1 IRAK1BP1 IRAK2 IRF2
IRF4 IRF5P1 IRS2 IRX1 IRX2 IRX2-DT IRX3 IRX4-DT IRX5 IRX6 ISCA1P1 ISCA1P2 ISCA1P3 ISCA1P6 ISM1 ISOC1 ISX ITCH ITGA1 ITGA11 ITGA2 ITGA6 ITGA8 ITGAE ITGAM
ITGAX ITGB6 ITGB8 ITGBL1 ITIH1 ITIH3 ITK ITLN2 ITM2B ITPKA ITPR1 ITPR2 ITPR3 ITPRID2 ITSN1 IZUMO1R IZUMO2 IZUMO3 JAG1 JAKMIP2 JAKMIP2-AS1 JAKMIP3 JAM2 JARID2 JAZF1
JCAD JHY JKAMPP1 JPH3 JRKL-AS1 JUN KALRN KANK4 KANSL1 KANSL2 KAT14 KAT2A KAT6A KAT6B KATNB1 KATNBL1P2 KATNBL1P3 KATNBL1P4 KAZN KBTBD8 KC6 KCMF1 KCNA1 KCNA10 KCNA2
KCNA4 KCNA5 KCNAB1 KCNB1 KCNB2 KCNC1 KCNC2 KCND2 KCND3 KCND3-IT1 KCNE1 KCNE3 KCNE4 KCNF1 KCNG2 KCNG3 KCNG4 KCNH5 KCNH7 KCNH8 KCNIP1 KCNIP4 KCNJ1 KCNJ3 KCNJ5
KCNJ6 KCNK1 KCNK12 KCNK2 KCNK5 KCNK9 KCNMA1 KCNMB2 KCNMB4 KCNN2 KCNN3 KCNQ1 KCNQ4 KCNQ5 KCNQ5-IT1 KCNS1 KCNS2 KCNS3 KCNT2 KCTD1 KCTD12 KCTD14 KCTD21 KCTD21-AS1 KCTD8
KDM1A KDM2B KDM4B KDM4C KDM4E KDM5B KDR KHDC1 KHDRBS1 KHDRBS2 KHDRBS3 KIAA0087 KIAA0232 KIAA0319 KIAA0825 KIAA0930 KIAA1217 KIAA1614 KIAA1958 KIDINS220 KIF13A KIF13B KIF16B KIF18B KIF1A
